Organism: Homo sapiens
Source: miEAA, miRPathDB GO Biological process mature

microRNAs (1):
- hsa-miR-149-5p

microRNA set: negative regulation of barbed-end actin filament capping
